Ritscher-Schinzel syndrome
Xenopus laevis, Alliance of Genome Resources disease annotations

A syndrome characterized by craniofacial (prominent occiputal and forehead, hypertelorism, ocular coloboma, cleft palate), cerebellar (Dandy-Walker malformation, cerebellar vermis hypoplasia) and cardiac (tetralogy of Fallot, atrial and ventricular septal defects) anomalies.

Identifier: DOID:0060565
Synonyms: 3C syndrome; CCC dysplasia; craniocerebellocardiac dysplasia; Dandy-Walker-like malformation with atrioventricular septal defect; RTSC
Parent terms: is a monogenic disease; is a atrial heart septal defect; is a Dandy-Walker syndrome; is a Multiple Abnormalities; is a Craniofacial Abnormalities
Child terms with annotated genes: Ritscher-Schinzel syndrome 1 (1); Ritscher-Schinzel syndrome 2 (2)
Evidence codes: IEA electronic annotation

Associated genes (4):
- dpysl5.L (dihydropyrimidinase like 5 L homeolog): implicated via orthology, IEA based on DPYSL5 (Hsa)
- dpysl5.S (dihydropyrimidinase like 5 S homeolog): implicated via orthology, IEA based on DPYSL5 (Hsa)
- vps35l.L (VPS35 endosomal protein sorting factor like L homeolog): implicated via orthology, IEA based on VPS35L (Hsa)
- vps35l.S (VPS35 endosomal protein sorting factor like S homeolog): implicated via orthology, IEA based on VPS35L (Hsa)

Further genes annotated to more specific terms (3):
- ccdc22.L (coiled-coil domain containing 22 L homeolog)
- ccdc22.S (coiled-coil domain containing 22 S homeolog)
- washc5.S (WASH complex subunit 5 S homeolog)
